Organism: Danio rerio
Source: Gene Ontology annotations
Aspect: molecular function
Evidence codes: IEA electronic annotation

Genes annotated directly (3):
- evlb (Enah/Vasp-like b): enables, IEA
- sh3bp5a (SH3-domain binding protein 5a (BTK-associated)): enables, IEA
- sh3bp5lb: enables, IEA

GO term: SH3 domain binding
Binding to a SH3 domain (Src homology 3) of a protein, small protein modules containing approximately 50 amino acid residues found in a great variety of intracellular or membrane-associated proteins.
Identifier: GO:0017124
Parent terms: is a protein domain specific binding
